# Epithelial cell, Bladder mucosa

Organism: Mus musculus
Source: CellMarker 2.0
Tissue: Bladder mucosa
Condition: normal

Marker genes (3):
- Cdh1 (cadherin 1): experiment (PMID 33953164)
- Epcam (epithelial cell adhesion molecule): experiment (PMID 33953164)
- Gata3 (GATA binding protein 3): experiment (PMID 33953164)

Cell Ontology: CL:0000066
Papers: Single-cell analysis reveals urothelial cell heterogeneity and regenerative cues following cyclophosphamide-induced bladder injury. Cell death & disease 2021 (PMID 33953164)
